# caveolin1

Organism: Homo sapiens
Source: Harmonizome dataset GeneRIF Biological Term Annotations
Set type: biological term
Association: gene-biological term associations from literature-supported statements describing functions of genes
Measurement: association by literature curation

Genes (134):
ABCA1, BSG, PRKCA, PRKG1, FLOT1, PRKCE, KIT, C9, IRAK1, PPP5C, FOLH1, STAT3, ACVRL1, GJA1, PTK2, FLNA, CAVIN1, TP53, CXCR4, KSR1, PPARG, XRCC6, KRAS, RAC1, MMP14,
CD34, ITGA5, EGFR, CAV1, INPPL1, IGF1, PTGS2, CD36, OXTR, MCHR1, PRKAA2, FLT3LG, TUBA4A, PROM2, ABCG1, DNM2, STIM1, TLR4, CD47, ADTRP, IKBKB, TRPC1, C5, LPL, KCNH2,
CD99, PDGFRB, CDKN2A, FLT1, EPHA2, SCARB1, OCLN, CHRM3, HTR2A, SLC9A1, MAPK3, KLK1, TFPI, NFE2L2, PRDX1, EMP2, PACSIN2, FOXO3, NOS3, ACHE, HNF4A, APP, CDKN1A, KCNJ8, SLC22A11,
ITPR3, EDNRB, FLT4, RELA, PRKAA1, VDAC1, APOA1, SLC7A11, CD63, ST3GAL5, LAMP1, F3, LEF1, TOLLIP, FAS, PTEN, CTNNB1, PLAUR, MAL, DAXX, TGFB1, FN1, AKT1, BIRC5, CLTC,
ABCB1, ITGB1, CCND1, ESR1, NES, F2R, CCL2, NOSTRIN, KLF11, ERBB2, SCN5A, GIPC1, NTRK1, GLP1R, CDC42, EXOC7, ITGB4, CDH1, CD59, SMAD4, GCH1, MAPK1, FASN, DPP4, PDGFB,
ID1, DAG1, FGF2, ABL1, ICAM1, CFTR, BAX, HTR7, VEGFA
